Set: Asymmetric Crying Face Association
Species: Homo sapiens
Database: Harmonizome dataset DisGeNET Gene-Disease Associations
Link: https://www.disgenet.org/browser/0/1/0/C0431406
Set type: disease
Association: gene-disease associations curated from genetic association studies
Measurement: genetic association by data aggregation from genome-wide association and other genetic association studies

Genes (23):
- AR (androgen receptor)
- ARVCF (ARVCF delta catenin family member)
- BAX (BCL2 associated X, apoptosis regulator)
- CASP3 (caspase 3)
- CHD7 (chromodomain helicase DNA binding protein 7)
- CMA1 (chymase 1)
- COMT (catechol-O-methyltransferase)
- CRYAB (crystallin alpha B)
- DES (desmin)
- EYA1 (EYA transcriptional coactivator and phosphatase 1)
- FASN (fatty acid synthase)
- FOXO4 (forkhead box O4)
- GP1BB (glycoprotein Ib platelet subunit beta)
- HIRA (histone cell cycle regulator)
- JMJD1C (jumonji domain containing 1C)
- KCNMA1 (potassium calcium-activated channel subfamily M alpha 1)
- MMP2 (matrix metallopeptidase 2)
- MMP9 (matrix metallopeptidase 9)
- PIGN (phosphatidylinositol glycan anchor biosynthesis class N)
- RREB1 (ras responsive element binding protein 1)
- SEC24C (SEC24 homolog C, COPII component)
- TBX1 (T-box transcription factor 1)
- UFD1 (ubiquitin recognition factor in ER associated degradation 1)
